Gene list: Dehydrated hereditary stomatocytosis
Species: Homo sapiens
Database: Enrichr library Rare Diseases AutoRIF Gene Lists
Set type: genes associated with a disease
Resource: https://amp.pharm.mssm.edu/geneshot/

Genes (23):
- ABCB6 (ATP binding cassette subfamily B member 6 (LAN blood group))
- ANK1 (ankyrin 1)
- CD34 (CD34 molecule)
- CDA (cytidine deaminase)
- EPB41 (erythrocyte membrane protein band 4.1)
- EPB42 (erythrocyte membrane protein band 4.2)
- GPI (glucose-6-phosphate isomerase)
- HAMP (hepcidin antimicrobial peptide)
- HBA1 (hemoglobin subunit alpha 1)
- HFE (homeostatic iron regulator)
- HP (haptoglobin)
- KCNN4 (potassium calcium-activated channel subfamily N member 4)
- LYN (LYN proto-oncogene, Src family tyrosine kinase)
- MSC (musculin)
- PIEZO1 (piezo type mechanosensitive ion channel component 1 (Er blood group))
- PIEZO2 (piezo type mechanosensitive ion channel component 2)
- SLC4A1 (solute carrier family 4 member 1 (Diego blood group))
- SPTA1 (spectrin alpha, erythrocytic 1)
- SPTB (spectrin beta, erythrocytic)
- SRC (SRC proto-oncogene, non-receptor tyrosine kinase)
- STOM (stomatin)
- SYK (spleen associated tyrosine kinase)
- UGT1A1 (UDP glucuronosyltransferase family 1 member A1)
